Set: absent meibomian glands
Species: Mus musculus (genes given as human orthologs)
Database: Harmonizome dataset MPO Gene-Phenotype Associations
Description: missing meibomian glands (Mammalian Phenotype Ontology, MP_0006236)
Link: http://www.informatics.jax.org/searches/Phat.cgi?id=MP:0006236
Set type: phenotype
Association: gene-phenotype associations from phenotyping studies of knockout mice
Measurement: association by various assays depending on phenotype

Genes (7):
- EDAR (ectodysplasin A receptor)
- ADAM17 (ADAM metallopeptidase domain 17)
- PPP1R13L (protein phosphatase 1 regulatory subunit 13 like)
- EDA (ectodysplasin A)
- TWIST2 (twist family bHLH transcription factor 2)
- CTNNB1 (catenin beta 1)
- EDARADD (EDAR associated via death domain)
